Gene list: Decreased Hematocrit (MP:0000208)
Species: Mus musculus
Database: Enrichr library KOMP2 Mouse Phenotypes 2022
Set type: genes associated with a phenotype
Resource: https://www.mousephenotype.org/

Genes (139):
- Fbxo36 (F-box protein 36)
- Clptm1 (cleft lip and palate associated transmembrane protein 1)
- Dhx38 (DEAH-box helicase 38)
- Krt17 (keratin 17)
- Prkab1 (protein kinase, AMP-activated, beta 1 non-catalytic subunit)
- Slc29a3 (solute carrier family 29 (nucleoside transporters), member 3)
- Fbxo7 (F-box protein 7)
- Morc3 (microrchidia 3)
- Rhbdl2 (rhomboid like 2)
- Tenm1 (teneurin transmembrane protein 1)
- Aldh2 (aldehyde dehydrogenase 2, mitochondrial)
- Knstrn (kinetochore-localized astrin/SPAG5 binding)
- Ccdc50 (coiled-coil domain containing 50)
- Smc5 (structural maintenance of chromosomes 5)
- Col4a5 (collagen, type IV, alpha 5)
- Syn3 (synapsin III)
- Dpy19l3 (dpy-19 like C-mannosyltransferase 3)
- Tyw1 (tRNA-yW synthesizing protein 1 homolog (S. cerevisiae))
- Myl12b (myosin, light chain 12B, regulatory)
- Emcn (endomucin)
- Pacsin2 (protein kinase C and casein kinase substrate in neurons 2)
- Fbxo10 (F-box protein 10)
- Rpa1 (replication protein A1)
- Paip1 (polyadenylate binding protein-interacting protein 1)
- Atp11c (ATPase, class VI, type 11C)
- Cdk12 (cyclin dependent kinase 12)
- Zfhx4 (zinc finger homeodomain 4)
- Plcg2 (phospholipase C, gamma 2)
- Usp31 (ubiquitin specific peptidase 31)
- Klhl18 (kelch-like 18)
- Wbp2 (WW domain binding protein 2)
- Actr8 (ARP8 actin-related protein 8)
- Vps13c (vacuolar protein sorting 13C)
- Gna11 (guanine nucleotide binding protein, alpha 11)
- Slc12a1 (solute carrier family 12, member 1)
- Tnip1 (TNFAIP3 interacting protein 1)
- Hagh (hydroxyacyl glutathione hydrolase)
- Kdm4c (lysine (K)-specific demethylase 4C)
- Synpo2 (synaptopodin 2)
- Atp8b1 (ATPase, class I, type 8B, member 1)
- Fbxo11 (F-box protein 11)
- Snx27 (sorting nexin family member 27)
- Trank1 (tetratricopeptide repeat and ankyrin repeat containing 1)
- Gmds (GDP-mannose 4, 6-dehydratase)
- Wdr59 (WD repeat domain 59)
- Dynlt4 (dynein light chain Tctex-type 4)
- Skida1 (SKI/DACH domain containing 1)
- Ric1 (RAB6A GEF complex partner 1)
- Slfn14 (schlafen 14)
- Cibar1 (CBY1 interacting BAR domain containing 1)
- Peds1 (plasmanylethanolamine desaturase 1)
- Inf2 (inverted formin, FH2 and WH2 domain containing)
- Nsun5 (NOL1/NOP2/Sun domain family, member 5)
- Csnk1g3 (casein kinase 1, gamma 3)
- Bcorl1 (BCL6 co-repressor-like 1)
- Snx5 (sorting nexin 5)
- Btf3 (basic transcription factor 3)
- Golga5 (golgin A5)
- Prpf39 (pre-mRNA processing factor 39)
- Ogdh (oxoglutarate (alpha-ketoglutarate) dehydrogenase (lipoamide))
- Ezh1 (enhancer of zeste 1 polycomb repressive complex 2 subunit)
- Asxl1 (ASXL transcriptional regulator 1)
- Mrpl58 (mitochondrial ribosomal protein L58)
- Dhx15 (DEAH-box helicase 15)
- Adgrf5 (adhesion G protein-coupled receptor F5)
- Dhx40 (DEAH-box helicase 40)
- Zzz3 (zinc finger, ZZ domain containing 3)
- Ctsa (cathepsin A)
- Capza1 (capping actin protein of muscle Z-line subunit alpha 1)
- Rab3gap2 (RAB3 GTPase activating protein subunit 2)
- Myh8 (myosin, heavy polypeptide 8, skeletal muscle, perinatal)
- Il2ra (interleukin 2 receptor, alpha chain)
- Txnl1 (thioredoxin-like 1)
- Ppat (phosphoribosyl pyrophosphate amidotransferase)
- Kcnb2 (potassium voltage gated channel, Shab-related subfamily, member 2)
- Msn (moesin)
- Ovol1 (ovo like zinc finger 1)
- Sik3 (SIK family kinase 3)
- Kcnj12 (potassium inwardly-rectifying channel, subfamily J, member 12)
- Hspb6 (heat shock protein family B (small) member 6)
- Trip13 (thyroid hormone receptor interactor 13)
- Septin14 (septin 14)
- Dbnl (drebrin-like)
- Osm (oncostatin M)
- Lsm14a (LSM14A mRNA processing body assembly factor)
- Baiap2l2 (BAI1-associated protein 2-like 2)
- Ctsd (cathepsin D)
- Ndufv1 (NADH:ubiquinone oxidoreductase core subunit V1)
- Mettl16 (methyltransferase 16, N6-methyladenosine)
- Pkd1 (polycystin 1, transient receptor potential channel interacting)
- Srsf4 (serine and arginine-rich splicing factor 4)
- Sgta (small glutamine-rich tetratricopeptide repeat (TPR)-containing, alpha)
- Gigyf2 (GRB10 interacting GYF protein 2)
- Esd (esterase D/formylglutathione hydrolase)
- Lcp1 (lymphocyte cytosolic protein 1)
- Rida (reactive intermediate imine deaminase A homolog)
- Rnf10 (ring finger protein 10)
- Stard13 (StAR related lipid transfer domain containing 13)
- Gpr22 (G protein-coupled receptor 22)
- Nfat5 (nuclear factor of activated T cells 5)
- Nemp1 (nuclear envelope integral membrane protein 1)
- Mrps18c (mitochondrial ribosomal protein S18C)
- Tmprss6 (transmembrane serine protease 6)
- Prmt7 (protein arginine N-methyltransferase 7)
- Arid3a (AT-rich interaction domain 3A)
- Ntn4 (netrin 4)
- Mettl5 (methyltransferase 5, N6-adenosine)
- Dnase1l2 (deoxyribonuclease 1-like 2)
- Dusp16 (dual specificity phosphatase 16)
- Dmgdh (dimethylglycine dehydrogenase precursor)
- Rnf168 (ring finger protein 168)
- Atp2c2 (ATPase, Ca++ transporting, type 2C, member 2)
- Mysm1 (myb-like, SWIRM and MPN domains 1)
- Eipr1 (EARP complex and GARP complex interacting protein 1)
- Rreb1 (ras responsive element binding protein 1)
- Wdr24 (WD repeat domain 24)
- Dph6 (diphthamine biosynthesis 6)
- Cuedc1 (CUE domain containing 1)
- Kcne2 (potassium voltage-gated channel, Isk-related subfamily, gene 2)
- Enox1 (ecto-NOX disulfide-thiol exchanger 1)
- Umod (uromodulin)
- Anapc7 (anaphase promoting complex subunit 7)
- Hsd17b1 (hydroxysteroid (17-beta) dehydrogenase 1)
- Cog6 (component of oligomeric golgi complex 6)
- Zswim1 (zinc finger SWIM-type containing 1)
- Wdfy4 (WD repeat and FYVE domain containing 4)
- Duoxa2 (dual oxidase maturation factor 2)
- Il1a (interleukin 1 alpha)
- Stxbp1 (syntaxin binding protein 1)
- Prdm2 (PR domain containing 2, with ZNF domain)
- Plekhm2 (pleckstrin homology and RUN domain containing M2)
- Gda (guanine deaminase)
- Naaa (N-acylethanolamine acid amidase)
- Pdik1l (PDLIM1 interacting kinase 1 like)
- Lca5l (Leber congenital amaurosis 5-like)
- Lyn (Lyn proto-oncogene, Src family tyrosine kinase)
- Ercc5 (excision repair cross-complementing rodent repair deficiency, complementation group 5)
- Ccdc57 (coiled-coil domain containing 57)
- Hdac3 (histone deacetylase 3)
